developmental and epileptic encephalopathy 89
Caenorhabditis elegans, Alliance of Genome Resources disease annotations

A developmental and epileptic encephalopathy characterized by onset in the first days or months of life of seizures, profound global developmental delay with impaired intellectual development, absent speech, axial hypotonia, and spastic quadriparesis that has material basis in homozygous or compound heterozygous mutation in the GAD1 gene on chromosome 2q31.1.

Identifier: DOID:0112223
Synonyms: DEE89; early infantile epileptic encephalopathy 89
Parent terms: is a early infantile epileptic encephalopathy; is a autosomal recessive disease; is a developmental and epileptic encephalopathy
Evidence codes: IEA electronic annotation

Associated genes (1):
- unc-25 (Glutamate decarboxylase;Glutamate decarboxylase 1): implicated via orthology, IEA based on GAD1 (Hsa)
